# SKNO1-haematopoietic and lymphoid tissue

Organism: Homo sapiens
Source: Enrichr library Achilles fitness
Set type: genes whose shRNA knockdown changes the fitness of a cancer cell line more than in other lines
Resource: http://www.broadinstitute.org/achilles

Fitness increased (344):
ABRAXAS1, ACBD3, ACRBP, ACTL6A, ACTR3, ADAM12, ADORA2A-AS1, AGAP6, AHCTF1, AKR1B10, ALDH3B1, ANAPC16, ANKRD20A9P, AOC3, AP1S3, AP3M1, AP5B1, APLP1, ARCN1, ARGFX, ARHGAP39, ARHGEF39, ARL16, ARSD, ATAD3C,
ATP5MF-PTCD1, AUP1, AXL, BCL2L11, BCL2L2, BEND2, BOK, BOLA3-DT, BPTF, BTN2A3P, C1orf167, C2orf15, C6orf132, CA5B, CAMKK2, CASP8AP2, CCDC169-SOHLH2, CCDC198, CD274, CD84, CDAN1, CDC40, CDH5, CEACAM22P, CETN3,
CFLAR, CHDH, CHRNA5, CHRNB1, CIB4, CLK3, CNGA1, CNGB1, COA8, COQ10B, CRLF3, CYP20A1, CYP26A1, CYP27C1, DARS1, DBH, DCAF16, DCHS1, DDX46, DDX51, DGKE, DHX33, DMC1, DNAJB13, DRP2,
DTWD2, EDA, EFCAB3, EFTUD2, EGFEM1P, EGR2, EIF2B3, EIF2B4, EIF3E, EIF3I, ELMOD1, EPCIP, ERCC6, ERI1, ERLIN2, FAM177A1, FAM20A, FCGR2B, FDPSP2, FOXM1, FXN, GAREM2, GATAD1, GCM1, GIMAP1-GIMAP5,
GIMAP5, GNB4, GOLGA4, GPS1, GRM6, GTF2H5, GUCY1A2, HACD3, HAUS1, HECTD1, HES6, HEXD-IT1, HSCB, HUNK, HYLS1, IFT54, IGFBP5, IL1RN, INE2, INSM2, INTS3, IPO9, IQCC, ITGAV, JOSD1,
KCNA1, KCNE1, KCNK4, KIF1C, KIF20A, KLHL27, KRT1, KRT5, KRT75, KRT8, L1TD1, LARGE1, LARS1, LIN28A, LIN52, LINC00102, LLPH, LOC100129518, LOC100131257, LOC100294362, LOC100506499, LOC100507079, LOC256880, LOC283299, LOC285819,
LOC389834, LOC440300, LOC440700, LOC440704, LOC729732, LPCAT2, LRRC2, LYAR, MAP3K13, MAP3K7CL, MCMDC2, MCOLN2, MDM4, MECR, MEF2A, METAP2, METTL2A, METTL2B, MICOS10, MMP23A, MPL, MRI1, MSANTD2, MYCBP2, MYO18A,
MYO1A, NAA16, NAIP, NCBP1, NDUFAF1, NID1, NINJ2, NMBR, NSL1, NUMB, NXF1, OPA3, OR4K17, OR51T1, OR52L1, ORAI2, P2RX7, PABIR3, PARVA, PCBP1, PCDHA10, PCDHA13, PCDHA2, PCDHA4, PCDHGA11,
PCDHGA2, PDCD4, PDE6A, PDE7A, PDP2, PHACTR4, PHAX, PHC3, PI4KAP1, PI4KAP2, PIGX, PKD2, PKN1, PLCB2, PMPCA, POLE, PPARD, PPM1B, PPP2R2D, PRDM2, PRPF6, PRR11, PRXL2A, PSMB7, PSMD12,
PSMD7, PTBP3, PTCD1, PTPN14, PUF60, PVR, PXMP4, QDPR, QPRT, RAB27A, RAB29, RAB31, RAB3B, RAD17, RARA, RBBP5, RBM26-AS1, RBX1, RC3H2, RFC4, RFPL1S, RGL4, RNF217, RPA2, RTL10,
RUBCN, RUNDC1, SCAF11, SCD, SCIN, SCYL3, SEPTIN14, SET, SF3B4, SGSM1, SIRPA, SLA2, SLAMF1, SLC14A1, SLC16A7, SLC17A7, SLC30A8, SLC36A1, SLC4A9, SLC5A9, SLCO1B1, SNTB1, SOHLH2, SON, SPIB,
SPINK1, SPN, SRP19, SRSF10, SRSF2, ST3GAL1, STAT3, STON2, STX6, SYT1, TBC1D9B, TCL1A, TCTN1, TIGAR, TIPE1, TIPE3, TMEM126B, TMEM130, TNFRSF9, TOM1, TRAF3IP2, TRMT9B, TRUB2, TSIX, TSLP,
TTPA, TUBGCP4, TXNDC15, UGGT1, UPF1, UROD, USP54, UTP14C, UTP23, UTP4, VAMP7, VAPA, WBP11, WDR82, WNT4, XIAP, XIST, XRN2, YARS2, ZBTB33, ZBTB8A, ZFP14, ZFP36L1, ZFP36L2, ZFP90,
ZG16, ZHX3, ZNF107, ZNF124, ZNF136, ZNF137P, ZNF204P, ZNF250, ZNF281, ZNF417, ZNF44, ZNF555, ZNF561, ZNF563, ZNF738, ZNF781, ZNF79, ZNF829, ZNF84

Fitness decreased (166):
SYT9, KRTAP5-2, ATP6V0C, SGPL1, CHI3L1, CLSTN2, PPP4R1, SLC37A1, RB1, SEC22C, FCRLA, NLK, MXI1, L3MBTL1, AP1S2, MS4A7, HTR2B, BBX, ACSL4, DGKQ, PSKH2, TPST2, ACHE, AURKB, CLCA1,
PIK3R1, RPS6KL1, HSD11B1L, NUP58, RTRAF, ZBTB40, CSF1, TGFBR1, PDCD1, TCF3, ACSL6, FOXK1, PLPPR1, HCFC2, RRAGA, CDK19, ARL1, ARHGEF12, PRDM12, CAB39, GTF3C3, TRPM5, MLC1, SCNN1G, RNF40,
ULBP1, SEMA5A, KIR2DS4, STRN4, NINJ1, UBQLN4, LTB4R, ZNF560, FREM1, TPSG1, PRRG4, CBLL2, WNK1, COTL1, COX7A1, DNASE1L2, ZNF213, AREL1, ZBTB18, ZNF227, USP10, NQO1, PLCD3, PECR, MTA1,
DCHS2, UQCRQ, GPR83, PTCH1, IL18R1, BMP8A, IMPACT, PRPF38B, NDUFB4, CCR7, RNF24, CST11, CENPF, TFAP4, PRKN, SERPINB8, ZNF624, RNASE4, USP40, CELA2B, RNF149, CPE, ONECUT2, TFPI, GPR65,
UBE2L3, BCL2L1, SYT10, GALNS, PLXNA4, GPR19, SPATS2L, FBXW7, INPP5F, CDK13, ABCC8, SPEN, MAD1L1, OGFR, ECH1, CHRNG, EXOSC9, KCNA6, DDX39B, TPCN2, ADAMTSL4, RNPS1, KISS1R, ARHGDIG, ZFR,
LSAMP, HBD, KCNIP4, PLPP4, ZKSCAN4, NDUFS1, CCR8, DHH, CLDN14, ALDH1A3, PKD2L1, STK17B, DNAJC16, CRADD, FH, UBL3, CCND2, CAMKV, TMEM94, PDCL, TMEM209, STEAP3, TUSC2, MTG2, PAX4,
NFKBIA, KLK1, GTF2A2, PTGR1, ARHGEF15, FOXK2, DMRT3, HNRNPH3, UBE2J2, NUP205, SLITRK5, ZNF568, ATP6V1G2-DDX39B, CBFB, CDC7, PTPN11
